microRNA set: smooth muscle hyperplasia (GO:0014806)
Species: Mus musculus
Database: miEAA, GO Annotations indirect mature

microRNAs (3):
mmu-miR-298-5p, mmu-miR-450b-5p, mmu-miR-129-5p
